Organism: Homo sapiens
Source: Harmonizome dataset PFOCR Pathway Figure Associations 2024
Set type: pathway
Association: protein-pathway associations extracted from figures in published literature
Measurement: association by literature curation

Genes (25):
ACLY, ACSL3, AGPAT5, ALDOA, ENO1, FADS2, FASN, GAPDH, GDPD1, GLS, HK1, HK2, HMGCR, HMGCS1, HSD17B12, MVK, PDK1, PFKP, PGD, PGM1, PGM2, SLC25A1, TALDO1, TKT, TPI1

Gene set: PMC3198763__F2
MTORC1 pathway controls cellular metabolism (Pathway Figure Optical Character Recognition, )
Study: PMC3198763
Link: https://pfocr.wikipathways.org/figures/PMC3198763__F2.html
